# phospholipase C-activating tachykinin receptor signaling pathway

Organism: Bos taurus
Source: Gene Ontology annotations
Aspect: biological process
Evidence codes: IEA electronic annotation; ISS sequence or structural similarity

A phospholipase C-activating receptor G protein-coupled receptor signaling pathway initiated by tachykinin binding to its receptor on the surface of a target cell, and ending with the regulation of a downstream cellular process, e.g. transcription.

Genes annotated directly (4):
- GNAQ (G protein subunit alpha q): involved in, IEA
- TAC3 (tachykinin precursor 3): involved in, IEA
- TACR2 (tachykinin receptor 2): involved in, ISS
- TACR3 (tachykinin receptor 3): involved in, IEA

Identifier: GO:0007209
Parent terms: is a phospholipase C-activating G protein-coupled receptor signaling pathway; is a tachykinin receptor signaling pathway
